# BIOCARTA_IL5_PATHWAY

Organism: Homo sapiens
Source: MSigDB C2, Enrichment Map gene sets

Genes (11):
CCL11, CCR3, HLA-DRB1, HLA-DRB3, HLA-DRB4, HLA-DRB5, IL1B, IL4, IL5, IL5RA, IL6
